Set: localization
Species: Homo sapiens
Database: Harmonizome dataset GeneRIF Biological Term Annotations
Description: Any process in which a cell, a substance, or a cellular entity, such as a protein complex or organelle, is transported to or maintained in a specific location. (Gene Ontology, GO_0051179)
Set type: biological term
Association: gene-biological term associations from literature-supported statements describing functions of genes
Measurement: association by literature curation

Genes (1838):
AAAS, AAK1, ABCA1, ABCA2, ABCB1, ABCB11, ABCC1, ABCC11, ABCC2, ABCC3, ABCC4, ABCC6, ABCC9, ABCD3, ABCG2, ABHD10, ABI1, ABL1, ACBD3, ACE, ACE2, ACER2, ACOT7, ACSL3, ACTB,
ACTG1, ACTN1, ACTN2, ACTN4, ACTR6, ADAM8, ADAMTS13, ADAMTS9, ADAR, ADCY3, ADGRG1, ADK, ADRA1A, ADRA2C, AFF4, AFP, AGAP2, AGER, AGO2, AGPAT3, AGPAT5, AGR2, AGT, AGTR1, AHR,
AHSG, AICDA, AIF1L, AIFM1, AIFM2, AIM2, AJAP1, AKAP1, AKAP12, AKAP9, AKIP1, AKT1, AKT2, ALCAM, ALDH3A1, ALG2, ALOX12, ALOX15, ALOX5, ALPL, ALYREF, AMACR, ANG, ANGPT1, ANK3,
ANKRD30A, ANKRD6, ANLN, ANO1, ANOS1, ANXA1, ANXA4, ANXA5, ANXA6, APAF1, APBA2, APBA3, APBB1, APBB1IP, APC, APEX1, APH1A, APLN, APLNR, APOBEC3F, APOBEC3G, APOE, APP, APPL1, AQP1,
AQP2, AQP4, AQP5, AR, ARAP1, ARC, ARF4, ARF6, ARHGAP19, ARHGEF1, ARHGEF11, ARHGEF17, ARHGEF2, ARL13B, ARL5A, ARL8B, ARNT2, ARPC2, ARRB1, ARRB2, ARX, ASF1A, ASPNAT, ATAD3A, ATF2,
ATG4B, ATG9A, ATM, ATN1, ATOX1, ATP1A3, ATP2A1, ATP2B2, ATP2B4, ATP5F1B, ATP6V1C1, ATP7A, ATP7B, ATR, ATRIP, ATRN, ATXN1, ATXN3, AURKA, AURKAIP1, AURKB, AURKC, AVPR2, AXIN1, AXIN2,
AZGP1, AZIN2, AZU1, B4GALT2, B9D1, B9D2, BABAM1, BACE1, BAD, BAIAP2, BANF1, BAX, BCAR1, BCL10, BCL2, BCL2L10, BCL2L11, BCL9, BCLAF1, BDKRB2, BDNF, BEST1, BGN, BID, BIN1,
BIN3, BIRC2, BIRC5, BLM, BLOC1S2, BLOC1S4, BMPR1A, BMPR1B, BMPR2, BNIP3, BOK, BORA, BRAF, BRAP, BRCA1, BRCA2, BRCC3, BRD2, BRD7, BRF1, BRIP1, BRMS1, BRSK2, BSG, BST2,
BTG3, BTRC, BUB1, C1GALT1C1, C1QBP, C1QTNF1, C4BPA, C4BPB, CA4, CALCRL, CALD1, CANX, CAP1, CAPN1, CAPN10, CAPN2, CARTPT, CASP3, CASP6, CASP7, CASP8, CASR, CASS4, CAV1, CBFB,
CBX4, CBX5, CCHCR1, CCKAR, CCL18, CCL19, CCL2, CCM2, CCN2, CCN3, CCNA2, CCNB1, CCND1, CCND3, CCNE1, CCNG1, CCNT1, CCR2, CD164, CD28, CD33, CD36, CD38, CD4, CD44,
CD59, CD81, CD9, CD99, CDAN1, CDC14B, CDC20, CDC25B, CDC42, CDC42BPA, CDC42SE1, CDC5L, CDC6, CDC73, CDCA8, CDH1, CDH2, CDH5, CDK1, CDK14, CDK4, CDK5, CDK5RAP2, CDK9, CDKN1A,
CDKN1B, CDKN1C, CDKN2A, CEACAM1, CEACAM8, CEBPA, CELF1, CENPA, CENPC, CENPE, CENPM, CENPU, CEP170, CERK, CERKL, CERS1, CERS2, CFAP91, CFL1, CFLAR, CFTR, CHAT, CHCHD3, CHCHD4, CHEK1,
CHEK2, CHGA, CHGB, CHODL, CHRM3, CHRNA3, CHRNB4, CHUK, CIAPIN1, CIITA, CIT, CKAP2, CKAP4, CKAP5, CLCN1, CLDN1, CLDN10, CLDN11, CLDN14, CLDN2, CLDN7, CLEC3B, CLIC1, CLIC4, CLIP1,
CLN3, CLN5, CLN6, CLSPN, CLU, CMYA5, CNBP, CNGA3, CNP, CNR1, COIL, COL6A5, COL6A6, COP1, COPS5, COPS9, CPEB1, CPSF6, CPT1A, CPT2, CRABP2, CRCP, CREB1, CRELD1, CRHR1,
CRHR2, CRISP2, CRP, CRTC1, CRTC2, CRYAB, CSK, CSNK1D, CSNK2A1, CSNK2A2, CSNK2B, CST3, CSTF2, CSTF3, CTBP1, CTBP2, CTCF, CTHRC1, CTNNA3, CTNNB1, CTNNBL1, CTNND1, CTPS1, CTSB, CTSL,
CTSS, CTTN, CUL7, CUL9, CUTC, CX3CL1, CXADR, CXCL12, CXCL16, CXCL8, CXCR4, CXCR6, CYBB, CYP11B2, CYP19A1, CYP1B1, CYP27B1, CYP2C8, CYP3A4, CYP3A5, CYSLTR1, DAB1, DAB2, DAG1, DAXX,
DAZAP1, DCAF8, DCC, DCN, DCP1A, DCTN1, DCUN1D5, DCXR, DDR1, DDX1, DDX28, DDX3X, DDX5, DEDD, DEFB1, DES, DGKB, DGKD, DHCR24, DHRS2, DHRS4, DICER1, DIO2, DISC1, DIXDC1,
DKK3, DLC1, DLG1, DLG4, DLGAP5, DMPK, DNAH5, DNAJB1, DNAJB6, DNASE1L3, DNM1, DNM2, DNMBP, DNMT1, DNMT3A, DNTT, DNTTIP1, DPP4, DPP9, DR1, DRAP1, DRD1, DRD2, DRD3, DSC2,
DSP, DSPP, DUOX1, DUOX2, DUOXA1, DUOXA2, DUSP6, DUT, DUX1, DUX4L1, DYNLL1, DYRK1A, DYRK1B, DYRK4, DYSF, E2F1, EAF1, EAF2, EBAG9, ECE1, ECHS1, ECT2, EDNRA, EDNRB, EFNA2,
EFNA3, EFNB2, EGFR, EGLN1, EGLN2, EGLN3, EGR1, EHD2, EHMT2, EIF2AK2, EIF4A3, EIF4E, EIF4EBP1, EIF4EBP2, EIF4ENIF1, EIF4G1, EIF5A, EIF6, ELAVL1, ELF3, ELOVL4, ELOVL5, EMD, ENDOG, ENO1,
ENTPD1, EOMES, EP300, EPAS1, EPB41, EPB41L1, EPCAM, EPHA2, EPHB4, EPHX1, EPHX2, EPM2A, ERAP1, ERBB2, ERBB3, ERBB4, ERBIN, ERCC1, ERCC6L, ERO1A, ESCO1, ESPL1, ESR1, ESR2, ESRRA,
ETS1, ETV6, EVI5, EVPL, EWSR1, EXO1, EXOC2, EZR, F10, F11R, F13A1, F2, F2R, F2RL1, F3, F8, FABP1, FABP2, FABP4, FADD, FAM3C, FAM89B, FANCC, FANCD2, FANCE,
FANCI, FAS, FASLG, FASN, FAT1, FBLIM1, FBXO32, FCGR2B, FCGRT, FEN1, FERMT1, FERMT2, FGF10, FGF2, FHIT, FHL1, FHL2, FKBP1A, FKBP1B, FKBP5, FLCN, FLI1, FLNA, FLNC, FLOT1,
FLT1, FLT3, FLT4, FMNL1, FMO3, FMO4, FMR1, FNDC4, FOS, FOXC2, FOXE1, FOXL2, FOXM1, FOXO1, FOXO3, FOXO4, FOXP1, FOXP2, FSCN1, FURIN, FUS, FXR1, FXR2, FYN, FZD1,
G0S2, G2E3, GABPA, GABPB1, GABRG1, GABRG2, GAL, GALC, GALNT2, GALNT3, GAPDH, GAPDHS, GARS1, GAS2L3, GATA1, GATA4, GBA1, GBF1, GBP2, GBP5, GCC1, GCC2, GCKR, GDF15, GDPD1,
GFAP, GGA1, GGA2, GGA3, GGN, GIT1, GIT2, GJA1, GJA4, GJB2, GJB6, GK, GKAP1, GLB1, GLI1, GLI3, GLP1R, GLS2, GLUL, GMNN, GNA12, GNA14, GNA15, GNAQ, GNAS,
GNAT3, GNL3, GNLY, GNPDA1, GNPTAB, GOLGA3, GOLM1, GOLPH3, GOSR1, GP1BA, GP1BB, GP9, GPA33, GPBAR1, GPC1, GPER1, GPN1, GPSM1, GPSM2, GPSM3, GPX2, GPX4, GRK1, GRK2, GRK5,
GRM1, GRN, GSK3B, GSTA1, GSTK1, GSTP1, GSTT1, GTF2I, GTSE1, GZMH, H1-10, H2AX, HACD1, HAP1, HASPIN, HAX1, HCAR2, HCAR3, HCFC1, HCFC1R1, HCK, HDAC1, HDAC3, HDAC4, HDAC5,
HDAC6, HDAC9, HEXB, HEXIM1, HGF, HHEX, HHIP, HIF1A, HIF1AN, HIGD1A, HINT3, HIP1, HIRA, HIVEP3, HJURP, HJV, HK2, HLA-DRB1, HLA-G, HMG20A, HMGA1, HMGB1, HMMR, HMOX1, HNF1A,
HNRNPA1, HNRNPA2B1, HNRNPF, HNRNPH1, HOMER1, HOMER2, HOOK2, HOXA7, HOXA9, HP, HPSE, HRAS, HRH3, HSD17B1, HSD17B10, HSDL1, HSP90AA1, HSPA1A, HSPA4, HSPA5, HSPA6, HSPA8, HSPA9, HSPB1, HSPG2,
HTR1A, HTR1B, HTR6, HTT, IDO1, IFI16, IFNAR1, IFNB1, IFNG, IFNGR1, IFNGR2, IGF1, IGF1R, IGF2BP1, IGFBP2, IGFBP3, IGFBP5, IK, IKBKB, IKBKE, IKBKG, IKZF1, IL10, IL15, IL15RA,
IL16, IL1A, IL1B, IL1R2, IL2, IL24, IL4, IL5RA, IL6, ILF3, ILK, ILKAP, IMP3, IMPDH2, INCENP, ING1, ING4, INHA, INHBB, INPP5D, INPP5K, INPPL1, INS, INSC, INSR,
IPO7, IPO8, IQGAP1, IRAK1BP1, IRF2, IRF2BP2, IRF3, IRF5, IRS1, ITGA2B, ITGA3, ITGA5, ITGA6, ITGAV, ITGB1, ITGB3, ITGB3BP, ITGB4, IYD, JAG1, JAK2, JAK3, JAM3, JUP, KAT5,
KAT6A, KAT8, KAZN, KCNA3, KCNA5, KCNC1, KCND2, KCNE1, KCNH2, KCNJ11, KCNN2, KCNQ1, KCNQ5, KDM8, KDR, KEAP1, KHDC3L, KHDRBS1, KHSRP, KIF14, KIF20A, KIF23, KIF2B, KIF2C, KIF3A,
KIF5B, KIF5C, KIFAP3, KIFC1, KIRREL1, KIT, KIZ, KLF1, KLF13, KLF2, KLF4, KLF6, KLF8, KLHDC1, KLHDC2, KMT5B, KMT5C, KPNA1, KPNA2, KPNA5, KPNB1, KRAS, KRT19, KRT8, LAMA1,
LAMP1, LARP1, LARP6, LASP1, LATS2, LCK, LCMT1, LCP2, LGALS1, LGALS3, LIMK1, LIMK2, LIMS1, LIN7A, LIN7C, LMNA, LMO2, LORICRIN, LPAR1, LPIN1, LPIN3, LPO, LPXN, LRFN2, LRIG3,
LRP1, LRP5, LRP6, LRRK2, LSP1, LTBP2, LYST, LZTS2, MACC1, MAD1L1, MAD2L1, MAFIP, MAGED1, MAL2, MALAT1, MAN1B1, MAP1B, MAP1LC3A, MAP2K1, MAP2K2, MAP2K5, MAP3K13, MAP6D1, MAPK1, MAPK10,
MAPK11, MAPK12, MAPK14, MAPK15, MAPK3, MAPK7, MAPK8, MAPKAPK5, MAPRE1, MAPT, MARCHF2, MARK1, MARK2, MAVS, MBD3, MBNL1, MC1R, MC2R, MC4R, MCAM, MCL1, MCM2, MCM5, MCOLN1, MCOLN2,
MCOLN3, MCRS1, MDC1, MDFIC, MDM2, MDM4, MEIS1, MET, MFGE8, MGP, MIER1, MIP, MIR124-3, MIR128-1, MIR221, MIR29B1, MIR494, MIR7-1, MIR7-2, MIR7-3, MKI67, MKNK2, MKS1, MLF1, MLH1,
MLH3, MLLT3, MLX, MLXIP, MMD2, MME, MMP14, MMP9, MOCS3, MOGS, MORC2, MOV10, MOXD1, MPDZ, MPG, MPL, MPLKIP, MPP7, MPZL1, MRAP, MRTFA, MSH4, MSH5, MSH6, MSN,
MSRA, MSTN, MSX1, MTA3, MTCH1, MTM1, MTMR6, MTOR, MUC1, MUC17, MUC5AC, MUTYH, MYC, MYCBP, MYD88, MYH10, MYH9, MYL2, MYLK, MYO1A, MYO1C, MYO1G, MYOC, MYOT, NAA10,
NAA50, NANOG, NAPA, NAT1, NAT10, NAT2, NBN, NCAM1, NCAPG, NCOA2, NCSTN, NDC1, NDC80, NDE1, NDEL1, NDN, NDRG1, NDUFA8, NDUFB7, NDUFV2, NEDD4, NEDD4L, NEIL1, NEK2, NEK6,
NEK8, NEWENTRY, NF1, NF2, NFAT5, NFATC2, NFATC3, NFE2, NFE2L2, NFKB1, NFKB2, NFKBIB, NFYB, NGF, NHERF1, NHERF2, NHLRC1, NHS, NIN, NINL, NIT1, NLRC5, NLRP3, NLRP5, NLRP6,
NLRP7, NMD3, NME2, NMRAL1, NOAZFP, NOD1, NOD2, NOL3, NOLC1, NOM1, NOS2, NOS3, NOTCH1, NOX1, NOX4, NPAT, NPC1L1, NPM1, NPR2, NPTN, NR0B1, NR1D1, NR1I2, NR2E3, NR2F2,
NR3C1, NR3C2, NRAS, NRDC, NSD1, NSMF, NSUN2, NTN1, NTRK1, NUAK2, NUCB2, NUCKS1, NUCLEOLIN, NUDT21, NUDT6, NUMA1, NUP107, NUP153, NUP155, NUP160, NUP214, NUP62, NUP98, NUPR1, NXF1,
NXF5, OCLN, ODF2, OFD1, OIP5, OLR1, OPRD1, OPRM1, OPTC, OPTN, ORC1, ORC2, ORF1, OS9, OXT, OXTR, P2RX1, P2RY2, PA2G4, PACS1, PACS2, PACSIN3, PAK1, PALB2, PALLD,
PANX1, PARD3, PARD3B, PARG, PARK7, PARP1, PARVB, PATJ, PAWR, PAX3, PAX5, PAX9, PCGF6, PCM1, PCNA, PCNT, PCSK7, PCSK9, PDCD4, PDCD6, PDE10A, PDE3A, PDE4A, PDE5A, PDGFRA,
PDPK1, PDX1, PDZK1, PEA15, PECAM1, PELP1, PEMT, PENK, PER1, PEX13, PEX14, PEX19, PEX5, PEX7, PF4, PFDN6, PGF, PGR, PGRMC1, PHB1, PHF13, PHLDB2, PHLPP1, PI3, PI4K2B,
PI4KA, PIANP, PIAS1, PIAS4, PICALM, PICK1, PIK3C3, PIK3CB, PIK3CG, PIK3R2, PIM1, PIN1, PIN4, PINK1, PINX1, PIP4K2A, PIP5K1A, PIP5K1C, PIR, PITX2, PKD1, PKD2, PKN1, PKN2, PKP2,
PLA2G4A, PLA2G4C, PLAAT4, PLAG1, PLAU, PLAUR, PLCB1, PLCD4, PLCG1, PLCZ1, PLD1, PLD6, PLEC, PLEKHA1, PLEKHA7, PLEKHG5, PLEKHG6, PLEKHO1, PLIN3, PLK1, PLN, PLPP1, PLPP2, PLPP3, PLSCR1,
PML, PMVK, PNLIPRP2, PNOC, PNPLA2, PNPT1, POF1B, POLDIP2, POLH, POLL, POM121, POMC, POMGNT1, POPDC1, POT1, POU3F4, POU5F1, PPFIA1, PPM1G, PPP1CC, PPP1R14A, PPP1R14B, PPP1R7, PPP2CA, PPP2R5D,
PPP3CB, PPP6C, PRDM2, PRDX4, PRDX6, PRKACA, PRKAR1A, PRKAR2B, PRKCA, PRKCB, PRKCD, PRKCE, PRKCG, PRKCH, PRKCI, PRKCQ, PRKCZ, PRKD3, PRKN, PRL, PRMT1, PRNP, PROM1, PROM2, PROZ,
PRPF31, PRPF4, PRPF8, PRRG2, PRRG4, PRSS27, PSD3, PSEN1, PSEN2, PSG5, PSIP1, PSMD10, PSMG1, PSPC1, PSPH, PSTPIP1, PTEN, PTGES3, PTGS2, PTH1R, PTHLH, PTK2, PTK2B, PTK6, PTP4A3,
PTPA, PTPN11, PTPN2, PTPN22, PTPN6, PTPRC, PTPRJ, PTPRS, PTTG1, PTX3, PXN, PYCARD, RAB1A, RAB1B, RAB23, RAB25, RAB27A, RAB5A, RAB6A, RAB8A, RAB9A, RABEP2, RAC1, RACK1, RAD21,
RAD51, RAD9A, RAF1, RAI1, RAI14, RALB, RAMAC, RAN, RANBP1, RANBP2, RANBP9, RAP1A, RAP1B, RAPGEF3, RARA, RARB, RARG, RASGRF1, RASGRF2, RASGRP1, RASGRP3, RASSF1, RASSF5, RB1, RBBP8,
RBFOX3, RBL2, RBM4, RCE1, RDX, RECQL4, REL, RELA, REM1, RER1, REST, RET, RGL2, RGS4, RGS6, RGS7, RHOA, RHOB, RIC1, RIC8A, RIF1, RILP, RINT1, RIPK1, RN7SK,
RNF112, RNF14, RNF168, RNF207, RNF4, RNF5, RNF8, RNMT, ROBO1, ROCK1, ROCK2, ROR1, RP2, RPGR, RPS19, RPS2, RPS6, RPS6KA1, RPS6KB1, RRBP1, RSAD2, RSPH1, RTN1, RTN3, RUBCN,
RUNX2, RUNX3, RXFP1, RXRA, S100A4, S100A8, S100A9, S100B, SACK1B, SACK1H, SAE1, SALL4, SAMHD1, SARS1, SASS6, SBDS, SCARB1, SCN5A, SCN9A, SCNN1G, SCP2, SCRIB, SDC1, SDC2, SDC3,
SEC16B, SEC31A, SELE, SEMA6B, SENP5, SENP6, SEPTIN9, SERBP1, SERPINA1, SERPINA10, SERPINB3, SERPINB5, SERPINB9, SERPINF1, SET, SFN, SFTPA1, SGK1, SGK3, SGMS2, SGTA, SH2D1A, SH3GL1, SH3TC2, SHMT1,
SHOX, SIGMAR1, SIL1, SIM1, SIM2, SIRT1, SIRT2, SIRT7, SKI, SKIL, SKP2, SLC10A1, SLC11A1, SLC11A2, SLC13A3, SLC15A2, SLC16A7, SLC17A5, SLC1A1, SLC1A2, SLC1A3, SLC23A2, SLC27A1, SLC29A3, SLC2A1,
SLC2A4, SLC30A1, SLC30A2, SLC30A3, SLC30A4, SLC31A1, SLC34A2, SLC35A2, SLC35B4, SLC44A1, SLC4A1, SLC4A4, SLC51A, SLC51B, SLC5A1, SLC6A2, SLC6A3, SLC6A5, SLC9A1, SLC9A6, SLCO1B1, SLCO1B3, SLCO2B1, SLCO3A1, SLCO4A1,
SLCO5A1, SLIT2, SLK, SLU7, SMAD3, SMAD4, SMAD5, SMAD7, SMAP2, SMARCA2, SMN1, SMOC1, SMOX, SMURF1, SMURF2, SNAI1, SNAI2, SNAPIN, SNCA, SNRNP70, SNRPB, SNX2, SOCS1, SOD1, SOD2,
SORBS2, SOX9, SP1, SPAG5, SPARC, SPART, SPATS2L, SPDL1, SPHK1, SPP1, SPP2, SPRYD4, SPTBN1, SQSTM1, SRC, SRF, SRPK1, SRSF1, SRSF3, SRSF9, SRY, SS18, SSB, SSBP3, SSH1,
SSTR1, SSTR2, SSTR3, SSTR4, SSX1, SSX2, ST6GAL2, STARD4, STARD5, STARD6, STAT1, STAT2, STAT3, STAT5A, STAU1, STEAP1, STIM1, STK11, STK16, STMN1, STMN2, STMN3, STRADA, STRAP, STS,
STX18, STX8, SUFU, SUGT1, SULF1, SULT2B1, SULT4A1, SUMO1, SUN1, SUN2, SUPT20H, SVIL, SVIP, SYK, SYMPK, SYNCRIP, SYNE2, SYNGAP1, SYNM, SYNPO2, SYP, TAB1, TACSTD2, TADA3, TAF10,
TAF15, TAP1, TAP2, TARDBP, TAS2R38, TBCB, TBCK, TBK1, TBX1, TBX21, TBX5, TBXA2R, TCIRG1, TCL1B, TDG, TEAD4, TEC, TEK, TERC, TERF1, TERT, TES, TET2, TET3, TFAM,
TFEB, TFIP11, TFR2, TFRC, TGFB1, TGFB2, TGFBR1, TGFBR3, TGIF1, TGM2, TH, THAP1, THEM4, THOP1, THRA, TIA1, TIAM1, TIGAR, TJP1, TJP2, TLE1, TLR4, TLR9, TM4SF5, TMEM165,
TMEM43, TMEM8B, TMPO, TMPRSS15, TMSB4X, TNF, TNFRSF10A, TNFRSF10B, TNFRSF11A, TNFRSF11B, TNFRSF1A, TNFSF10, TNFSF11, TNMD, TNPO1, TNPO3, TNRC6A, TNS4, TNXB, TOP1, TOP2A, TOP3A, TOPBP1, TOR1A, TOR1AIP1,
TP53, TP53BP1, TP53BP2, TP63, TPD52, TPH1, TPI1, TPO, TPR, TRA2B, TRAF2, TRAF4, TRAIP, TREX1, TRIM13, TRIM22, TRIM28, TRIM29, TRIM37, TRIM41, TRIOBP, TRPC1, TRPC4, TRPV4, TSC2,
TTK, TTPA, TUBB3, TUBB4B, TUBG1, TUBGCP5, TUG1, TWIST1, TXN, TXNDC16, U2AF1L4, UBA2, UBB, UBD, UBE2I, UBE2J2, UBE2W, UBE3A, UBIAD1, UBR1, UBR5, UBTF, UFD1, UNC93B1, UPF1,
USP1, USP17L9P, UTP4, UVRAG, UXS1, VAPA, VASH2, VASP, VAV3, VCAM1, VCAN, VCL, VCP, VDR, VEGFA, VEGFC, VGF, VHL, VIM, VIPR1, VIPR2, VPS33A, VRK1, VSNL1, VTCN1,
VTI1B, VTN, VWA1, VWF, WAPL, WAS, WASF1, WASH6P, WASHC5, WASL, WDR48, WDR77, WNT3A, WRAP53, WRN, WWOX, WWP1, WWTR1, XIRP1, XIST, XK, XPO1, XRCC1, XRCC5, XRCC6,
XYLT1, XYLT2, YAP1, YBX1, YWHAE, YWHAG, YWHAQ, YY1, ZAP70, ZBED4, ZBTB16, ZBTB33, ZBTB35, ZBTB7A, ZC3H7B, ZCCHC12, ZDHHC21, ZDHHC7, ZEB1, ZFHX3, ZFP36, ZFPM1, ZFYVE16, ZFYVE27, ZFYVE28,
ZHX1, ZIC3, ZMYND11, ZNF224, ZNF24, ZNF268, ZNF366, ZNF467, ZNF703, ZPR1, ZW10, ZWINT, ZYX
